# catalase activity

Organism: Rattus norvegicus
Source: Gene Ontology annotations
Aspect: molecular function
Evidence codes: IBA biological aspect of ancestor; IDA direct assay; IEA electronic annotation; ISO sequence orthology; TAS traceable author statement

Catalysis of the reaction: 2 H2O2 = O2 + 2 H2O.

Genes annotated directly (3):
- Cygb (cytoglobin): enables, IDA PMID:11320098
- Gpx7 (glutathione peroxidase 7): enables, IEA; ISO
- Cat (catalase): enables, IDA PMID:15773229; IDA PMID:15777843; IDA PMID:15869839; IDA PMID:17576767; 5 more

Identifier: GO:0004096
Synonyms: catalase reaction
Parent terms: is a peroxidase activity
